Organism: Homo sapiens
Source: miEAA, NPInter mature

microRNAs (2):
hsa-miR-129-5p hsa-miR-490-3p

microRNA set: SOX2
